# NR2F1 (nuclear receptor subfamily 2 group F member 1)

Organism: Homo sapiens
Source: ChEA3 tissue library, brain
Content: genes co-expressed with the factor in samples of this tissue

Co-expressed genes (300):
NR2F2, RPL24, RPS26, RPL11, H3-3A, RPL22, PCBP2, RPL32, YBX1, RPL14, RPS17, RP11-621K7.1, RPL36, RPL28, AC006386.1, AC012005.1, RPL18, SLC25A6, RPS21, OR4A11P, RPL10A, RPL38, RPS23, OR51A9P, RPL6,
NACA, RP11-36C20.1, RPL13, RPS20, TRBV24OR9-2, RPS13, MSI1, RPL35A, RP11-449D8.3, RP11-11A9.1, TRBV23OR9-2, RPL37, UGT2B24P, MEX3A, RPL12, MED15P4, AC092566.1, AC073850.6, AC010492.4, AC010970.2, RP11-810H18.1, RP11-160C18.4, RP11-616M22.10, RP11-618I10.3, RP11-182J1.11,
RP13-228J13.9, FAM110A, RP11-575M4.1, EEF1A1P40, OR5G3, UGT2A3P7, RP11-123G9.1, MTND5P34, RP11-580J4.1, GS1-345D13.1, TRBV22OR9-2, TRBV25OR9-2, RP11-23E10.5, RP11-1324A7.2, RP5-1014O16.1, NDUFA5P8, RP11-292K15.1, RP11-228O6.2, AC073135.7, SEPTIN14P13, SEPTIN14P3, SEPT14P9, RPS17P17, RP11-747E23.1, RP1-37N7.6,
RPS4X, CTA-85E5.7, CTD-2206N4.1, AC087499.8, RP1-232L22__A.1, IGKV6D-21, LL22NC03-48A11.14, RP11-143N13.4, OR7L1P, DUSP21, RP11-138A23.1, RP5-1014O16.9, RP11-349G13.2, TRAJ59, RP11-359P14.3, RP11-143H17.1, RP11-639F1.1, CYP46A4P, RP11-393B14.2, RP11-793L10.1, AL022345.11, CTD-2331H12.9, DEFB110, RP13-77O11.8, SSX15P,
DEFA10P, FAM8A5P, USP9YP15, RP11-221H10.1, ELOCP15, ELOCP8, RP11-291O7.1, LARP1BP3, RP4-724P12.2, AC068831.12, IGLC5, TRAPPC2P4, SEPTIN14P17, RP11-338I24.1, KRTAP10-8, AC013403.13, RP11-45D17.1, RP1-90J20.10, RPL9P15, RP11-324E6.4, RP11-684B2.5, AL353997.11, RP11-539E17.3, AZU1P1, RP11-413N13.1,
MRPS36P2, RPL7AP13, RP11-183E24.1, TRAJ60, RP11-366N18.5, RP11-73B8.3, IGKV3-7, RP11-100N3.2, ENPP7P13, RP11-369K17.2, AC026185.1, CSTP2, RP5-824H1.1, SMCO4P1, RP11-31A23.1, RP11-267M23.5, OR2A41P, RP11-148O7.2, PTP4A1P5, RP11-5P18.11, AC006022.4, ZNF736P4Y, MRPS35P2, IGLV3-6, UBE2V1P12,
AP000350.8, PRR20FP, AC015818.6, CXCL1P1, RP11-552E4.4, RP11-529A4.10, BORCS8P1, FTLP18, AC114755.2, USP9YP33, RP4-655L22.5, AC053503.2, LL0YNC03-29C1.1, MTND3P20, RP11-815I9.3, AC010184.1, PGBD4P6, TAAR7P, SPRR2C, TRAJ50, POLR3KP2, RP11-507A3.1, AC009237.13, FAM90A8, RPL35AP12,
RP11-576N17.6, GS1-388B5.6, CTD-2057D4.2, IGKV2-36, B4GALNT2P1, RFPL4AP7, NDUFB2P1, RP11-94P11.3, AC009121.1, CST2P1, IGLV3-7, IGHV1-68, RP11-510M2.8, CH17-184J24.3, CH17-184J24.4, CH17-220P3.1, CH17-220P3.2, CH17-220P3.3, LA16C-60G3.5, OR51A2, IGHVIII-67-2, RP11-170L3.2, AC005042.1, AC006499.9, AC008622.1,
AC010518.2, AC011380.1, AC012363.1, AC016734.1, AC022210.1, AC026449.1, AC055866.1, AC063956.1, AC063956.2, AC069499.1, AC073130.2, AC098784.1, AC104581.1, AC105009.1, AL135842.1, AL138751.1, AL158839.1, AL162426.1, AL356135.1, AP001888.1, CH17-184J24.5, CR759815.1, CR847794.1, CT476828.15, CT476828.7,
CT476828.8, GU182339.12, GU182339.6, GU182343.5, GU182347.12, GU182352.6, GU182354.3, GU182354.5, GU182358.3, IGHD1-1, IGHD1-14, IGHD1-20, IGHD1-26, IGHD1-7, IGHD1OR15-1A, IGHD1OR15-1B, IGHD2-15, IGHD2-2, IGHD2-21, IGHD2-8, IGHD3-16, IGHD3-22, IGHD3-3, IGHD3-9, IGHD4-11,
IGHD4-17, IGHD4-23, IGHD4-4, IGHD4OR15-4A, IGHD4OR15-4B, IGHD5-12, IGHD5-18, IGHD5-24, IGHD5-5, IGHD5OR15-5A, IGHD5OR15-5B, IGHD6-13, IGHD6-19, IGHD6-25, IGHD6-6, IGHD7-27, IGHVIII-22-2, MICG, NMTRS-TGA3-1, RP1-66C13.2, RP11-145M9.2, RP11-157B13.10, RP11-324E6.8, RP11-467N20.8, RP4-655C5.7,
RP6-166C19.18, RP6-166C19.23, TEX28P1, TEX28P2, TRBD1, TRDD1, TRDD2, TRDD3, USP9YP24, VN1R105P, WI2-1043J20.1, XXBAC-BCX105G6.11, ZNF736P12Y, GU182353.5, GU182355.5, IGHJ1P, IGHD2OR15-2A, IGHD2OR15-2B, ELOCP12, ELOCP6, IGLV3-30, GU182360.3, RP11-56L13.6, REXO1L9P, AL049872.1
